# vibratory urticaria

Organism: Xenopus tropicalis
Source: Alliance of Genome Resources disease annotations
Evidence codes: IEA electronic annotation

A physical urticaria that is characterized by itching, reddish skin and swelling within minutes of local exposure to dermal vibration and that has material basis in heterozygous mutation in the ADGRE2 gene on chromosome 19p13.

Associated genes (1):
- adgre5 (adhesion G protein-coupled receptor E5): implicated via orthology, IEA based on ADGRE2 (Hsa)

Identifier: DOID:1554
Synonyms: ADGRE2-RELATED CONDITION; AUTOSOMAL DOMINANT VIBRATORY URTICARIA; VBU; VIBRATORY ANGIOEDEMA
Parent terms: is a physical urticaria; is a angioedema
